Organism: Bos taurus
Source: Gene Ontology annotations
Aspect: molecular function
Evidence codes: IBA biological aspect of ancestor; IEA electronic annotation; ISS sequence or structural similarity

Genes annotated directly (2):
- LOC785193 (branched-chain-amino-acid aminotransferase, cytosolic-like): enables, IBA
- BCAT2 (branched chain amino acid transaminase 2): enables, ISS; IBA; IEA

GO term: L-leucine:2-oxoglutarate transaminase activity
Catalysis of the reaction:L-leucine + 2-oxoglutarate = 4-methyl-2-oxopentanoate + L-glutamate.
Identifier: GO:0052654
Synonyms: L-leucine aminotransferase activity; L-leucine-2-oxoglutarate transaminase activity
Parent terms: is a branched-chain-amino-acid:2-oxoglutarate transaminase activity
